Phenotype: thermotolerance: decreased
Species: Nakaseomyces glabratus CBS 138
Database: Candida Genome Database phenotype annotations
Description: The ability to survive a period of exposure to extremely high temperature (heat shock).

Genes whose perturbation gives this phenotype (10):
- CNA1: null, haploid, classical genetics PMID:22690377
- CNB1 (calcineurin regulatory subunit B): null, haploid, classical genetics PMID:22690377
- INO80 (chromatin-remodeling ATPase INO80): null, haploid, classical genetics, 42 deg C PMID:38632999
- IPI1 (Ipi1p): gain of function, haploid, classical genetics, cannot grow at 42 deg C PMID:39863615
- NGK1 (hexokinase): overexpression, haploid, classical genetics, After 1 day on medium containing GlcNAc, 40 deg C PMID:41769087
- RCN1 (Rcn1p): null, haploid, classical genetics PMID:22690377
- SHO1 (osmosensor SHO1): null, haploid, classical genetics, 42 degrees C PMID:17616630
- SLT2 (mitogen-activated serine/threonine-protein kinase SLT2): null, haploid, classical genetics, growth at 41 degrees C PMID:20214686
- SNF2 (SWI/SNF catalytic subunit SNF2): null, haploid, classical genetics, 42 deg C PMID:38632999
- TPS2 (trehalose-phosphatase TPS2): null, haploid, classical genetics, lower tolerance to 42 deg than wild type PMID:39853120
